Compound: CAROVERINE
Species: Homo sapiens
Database: Probes & Drugs

Targets (19):
- ADORA3 (adenosine A3 receptor): biochemical pActivity 4.57
- ADRA1A (adrenoceptor alpha 1A): biochemical pActivity 5.05
- ADRA2B (adrenoceptor alpha 2B): biochemical pActivity 4.68
- ADRA2C (adrenoceptor alpha 2C): biochemical pActivity 4.67
- DRD3 (dopamine receptor D3): biochemical pActivity 5.13
- GABRA1 (gamma-aminobutyric acid type A receptor subunit alpha1): biochemical pActivity 4.72
- GHSR (growth hormone secretagogue receptor): biochemical pActivity 5.19
- HRH1 (histamine receptor H1): biochemical pActivity 4.6
- HRH3 (histamine receptor H3): biochemical pActivity 5.62
- HTR2A (5-hydroxytryptamine receptor 2A): cellular pActivity 5.01
- HTR2C (5-hydroxytryptamine receptor 2C): biochemical pActivity 4.57
- HTR3A (5-hydroxytryptamine receptor 3A): biochemical pActivity 4.54
- KCNH2 (potassium voltage-gated channel subfamily H member 2): biochemical pActivity 6.8
- MLNR (motilin receptor): biochemical pActivity 4.78
- OPRD1 (opioid receptor delta 1): biochemical pActivity 4.58
- OPRK1 (opioid receptor kappa 1): biochemical pActivity 5.27
- PDE4D (phosphodiesterase 4D): biochemical pActivity 5.15
- PTGS1 (prostaglandin-endoperoxide synthase 1): biochemical pActivity 4.8
- PTGS2 (prostaglandin-endoperoxide synthase 2): biochemical pActivity 5.05
